Gene set: LINC02283
Species: Homo sapiens
Database: Enrichr library lncHUB lncRNA Co-Expression
Set type: genes whose expression correlates most with the named gene across public RNA-seq samples
Resource: https://amp.pharm.mssm.edu/lnchub/

Genes (100):
PCDHGA4, RTP5, PCDHGA3, PCDHGB2, KLRC3, PCDHGB5, LSAMP, CLASP2, LRRTM2, ATAT1, TCF12, BTBD17, TRIM9, CRMP1, FYN, ZCCHC24, NRXN2, BCAN, ZNF488, PCDHGB1, SMIM18, PCDHGB4, PCDHGB6, CDH20, PCDHGA1,
PCDHGA7, KLRC2, CADM2, RFTN2, APC2, CACNG7, OLIG2, ASIC1, SCD5, PLPPR1, ZDHHC22, PCDHGA5, LRRTM3, GALNT13, PCDHGA12, RND2, NLGN3, SLAIN1, GRIK4, NCAM1, OLIG1, FAM181B, GRIA3, DNER, QKI,
PCDHGC3, CRB1, CSPG5, SHISA7, SMOC1, PCDHGA6, SHD, MTSS2, TNR, MAP2, PCDHGA11, NLGN2, GRIK2, EPHB1, PHYHIPL, SOX8, RAP2A, DSCAML1, MYT1, CDH10, CMTM5, RASGEF1C, GDAP1L1, GRID2, ADGRL3,
DSCAM, FXYD6, PCDHGA8, PCDHGB7, PCDH15, LHFPL4, MARCKS, MEGF11, PCDHGC5, GPM6A, LHFPL3, PCDHGC4, NOVA1, PCDHGA10, SMIM45, NEU4, ATCAY, DLL3, DENND5A, PCDHGA9, PCDHGA2, BEST3, PCDHGB3, GRIA4, ASIC4
